Organism: Homo sapiens
Source: Harmonizome dataset HMDB Metabolites of Enzymes
Set type: metabolite
Association: protein-metabolite associations by manual literature curation
Measurement: association by literature curation

Genes (42):
- ABHD4 (abhydrolase domain containing 4, N-acyl phospholipase B)
- ATP10A (ATPase phospholipid transporting 10A (putative))
- ATP10B (ATPase phospholipid transporting 10B (putative))
- ATP10D (ATPase phospholipid transporting 10D (putative))
- ATP11A (ATPase phospholipid transporting 11A)
- ATP11B (ATPase phospholipid transporting 11B (putative))
- ATP11C (ATPase phospholipid transporting 11C (ATP11C blood group))
- ATP8A1 (ATPase phospholipid transporting 8A1)
- ATP8A2 (ATPase phospholipid transporting 8A2)
- ATP8B1 (ATPase phospholipid transporting 8B1)
- ATP8B2 (ATPase phospholipid transporting 8B2)
- ATP8B3 (ATPase phospholipid transporting 8B3)
- ATP8B4 (ATPase phospholipid transporting 8B4 (putative))
- ATP9A (ATPase phospholipid transporting 9A)
- CEPT1 (choline/ethanolamine phosphotransferase 1)
- NAPEPLD (N-acyl phosphatidylethanolamine phospholipase D)
- PEBP1 (phosphatidylethanolamine binding protein 1)
- PEBP4 (phosphatidylethanolamine binding protein 4)
- PEMT (phosphatidylethanolamine N-methyltransferase)
- PISD (phosphatidylserine decarboxylase)
- PLA2G10 (phospholipase A2 group X)
- PLA2G12B (phospholipase A2 group XIIB)
- PLA2G1B (phospholipase A2 group IB)
- PLA2G2D (phospholipase A2 group IID)
- PLA2G2E (phospholipase A2 group IIE)
- PLA2G2F (phospholipase A2 group IIF)
- PLA2G3 (phospholipase A2 group III)
- PLA2G4A (phospholipase A2 group IVA)
- PLA2G4B (phospholipase A2 group IVB)
- PLA2G5 (phospholipase A2 group V)
- PLA2G6 (phospholipase A2 group VI)
- PLD1 (phospholipase D1)
- PLD2 (phospholipase D2)
- PLD3 (phospholipase D family member 3)
- PLD4 (phospholipase D family member 4)
- PLSCR1 (phospholipid scramblase 1)
- PLSCR2 (phospholipid scramblase 2)
- PLSCR3 (phospholipid scramblase 3)
- PLSCR4 (phospholipid scramblase 4)
- PLSCR5 (phospholipid scramblase family member 5)
- PLTP (phospholipid transfer protein)
- SELENOI (selenoprotein I)

Gene set: PE(14:0/24:0)
Link: http://www.hmdb.ca/metabolites/HMDB08848
